GO term: regulation of COPII vesicle uncoating
Species: Mus musculus
Database: Gene Ontology annotations
Description: Any process that modulates the frequency, rate or extent of COPII vesicle uncoating, the process in which COPII vesicle coat proteins are disassembled, and released.
Identifier: GO:0090111
Parent terms: is a regulation of protein-containing complex disassembly
Regulates: regulates COPII vesicle uncoating
Aspect: biological process
Evidence codes: IEA electronic annotation; ISO sequence orthology

Genes annotated directly (1):
- Shisa5 (shisa family member 5): involved in, IEA; ISO
